# ZNF519 (zinc finger protein 519)

Organism: Homo sapiens
Source: ChEA3, GTEx co-expression library
Content: the 300 genes whose expression follows the factor's most closely across GTEx samples

Co-expressed genes (300):
RBFOX2, SPIN3, ZNF337, MTCL1, LINC01772, CROCCP3, ZNF382, RBFOX3, ZNF248, CNPY1, LINC00304, ZIC3, USP45, ALS2, NRXN3, RUNX1T1, STARD4-AS1, ZNF286B, LUC7L3, NPTX1, TIAM1, C2CD5, BARHL2, ZIC2, ZNF461,
PTCHD1, PPFIA4, MTBP, MTCL2, PRRT2, ZIC4, KCNK9, C20orf204, CRTAM, EN2, ZNF521, GABRA6, PKD1, ZIC5, CACNA1A, ZNF738, TRIM3, SLC35F4, ADAM20P1, ADAM22, TMEM178A, WAC, PAXIP1, UNCX, AKAIN1,
SRRM4, NREP, KIAA1614, HECTD4, KCNC1, ZNF30, CCDC175, MDGA1, NEUROD1, SHF, MAB21L1, ZFP30, KCND2, ZNF702P, STXBP5L, GPALPP1, TRANK1, WSCD2, VSX1, MIR124-1HG, TMEM145, CLVS2, ETV1, ENO2, SYT2,
L1CAM, CHN2, SRRM3, PAX6, STRC, TFAP2E, MICAL3, CAMK4, SCN2A, TAS2R14, PGBD1, SLC26A10P, NSD3, GRM1, CAMKK2, BARHL1, SHISA8, DIRAS2, FSTL5, TRIM67, LINC02054, GACAT2, ZNF732, GRM4, CBLN1,
ZIC1, OIP5-AS1, MMP24, DAB2IP, MYT1, ZNF549, UBAP1L, CELF1, TLE2, PCDHA8, GLCE, ZNF493, PRR35, MICAL2, ZNF781, KRABD5, KCNAB3, RPAP2, TLX3, XKR7, TMEM266, PCDHGC4, TAS2R4, GABRD, SLC8A2,
GPR137C, CLK4, CBLN3, RELN, TMC2, MAP3K12, GRIK2, ANKS6, RUFY2, ZNF785, KMT2A, ZBTB18, FAT2, FGF17, UPF3B, RBFADN, KIAA0087, CEP295, KLHL3, SKOR1, CKMT1B, ABLIM1, CA10, SLC6A7, LINC02210,
ADAM11, PCDHA5, PDE6C, PLK5, GDNF-AS1, RGS11, TMEM151B, NRXN2, CERS5, VAX2, SKI, OTX2, PURB, POLR3F, SYNGR1, NEUROD2, LAS1L, SH3GL2, KCNA1, VWC2, GRIN2C, ZP2, PCDHA2, HNRNPA1L2, RNF112,
TOP2B, CDH22, PAK5, C20orf203, SLC24A5, FGF3, RIT2, CCNP, ACAP3, CACNG2, PTPRR, LINC02010, RASGEF1C, ZBED8, ZNF566, KCTD6, TRIM9, ZDHHC21, MORN1, CALN1, PER3, ZNF793, RUSC1, ANK3, SYT4,
ZBTB41, DNAJC9, OR1F1, PSIP1, AJM1, PARP2, LRCH1, GALNT9, ZNF157, HACE1, PHEX-AS1, PCLO, NYNRIN, STXBP1, REV1, STRCP1, MCF2L, SPTBN4, CCDC177, PPIP5K1, COL13A1, NBEA, CDH18, TNFRSF25, ZFYVE28,
ZNF721, TMEM132E, LRRC74BNL, PSD3, TCERG1, MCM3AP-AS1, LINC01797, MEGF11, ZNF767P, TENM1, GARNL3, DISP2, SNAP25, KCTD2, IGLON5, KCNJ3, COL27A1, VN1R1, TMSB15B, LCN8, SCRT2, BRICD5, HES7, FNBP1, ZNF286A,
YPEL4, MAST1, SLC12A5, RBM4B, ABCG4, BPTF, ZNF681, PKIB, HTR5A, EZH1, AMER3, ARHGEF25, ANKRD6, CACNB4, CADM3, BICD1, RIMS1, ZFPM2, CADPS2, ZNF175, ZNF418, GNPDA2, DGKE, LRCH3, GRIA4,
GLMN, FGF9, LINC02110, CPSF6, LINC02693, MAPK8, EML5, SRGAP3, PLCB4, NHLH2, SPTAN1, ZNF528, TMEM120B, ZFP2, TRMT9B, TUBB4A, CHD7, GPR83, SMG1P7, NPFFR1, SPOCK1, POU6F1, MAGEE2, ZFP82, FZD7
